neuropeptide Y receptor activity
Sus scrofa, Gene Ontology annotations

Combining with neuropeptide Y to initiate a change in cell activity.

Identifier: GO:0004983
Parent terms: is a neuropeptide receptor activity
Child terms with annotated genes: peptide YY receptor activity (3); pancreatic polypeptide receptor activity (2)
Aspect: molecular function
Evidence codes: IEA electronic annotation

Genes annotated directly: enables, IEA (10):
LOC100517462, PRLHR, GPR83, NPY4R, NPY1R, QRFPR, PROKR1, NPY2R, PROKR2, NPY5R
